PMC5189935-pmed.1002201.s013.xlsx-HR HER2- Deletion-1P36 12 ERBB2
Homo sapiens, Enrichr library Rummagene kinases

Study: PMC5189935
Set type: gene sets mined from supplementary tables of open-access papers
Resource: https://rummagene.com/

Genes (222):
AADACL3, AADACL4, AGMAT, AHDC1, AKR7A2, AKR7A3, AKR7L, ALDH4A1, ALPL, ARHGEF10L, ARHGEF19, ARID1A, ASAP3, ATP13A2, ATP5IF1, AUNIP, C1QA, C1QB, C1QC, CAMK2N1, CAPZB, CASP9, CATSPER4, CD164L2, CD52,
CDA, CDC42, CELA2A, CELA2B, CELA3A, CELA3B, CEP85, CFAP107, CLCNKA, CLCNKB, CLIC4, CNKSR1, CNR2, CPLANE2, CROCC, CRYBG2, CTRC, DDI2, DDOST, DHDDS, DHRS3, DNAJC16, DNAJC8, E2F2, ECE1,
EFHD2, EIF4G3, ELOA, EMC1, EPB41, EPHA2, EPHA8, EPHB2, EXTL1, EYA3, FABP3, FAM110D, FAM131C, FAM43B, FAM76A, FBLIM1, FBXO42, FGR, FHAD1, FUCA1, GALE, GMEB1, GPATCH3, GPN2, GPR3,
GRHL3, HMGCL, HMGN2, HNRNPR, HP1BP3, HSPB7, HSPG2, HTR1D, HTR6, ID3, IFFO2, IFNLR1, IGSF21, IL22RA1, KAZN, KDF1, KDM1A, KIF17, KLHDC7A, LAPTM5, LDLRAD2, LDLRAP1, LIN28A, LRRC38, LUZP1,
LYPLA2, MACO1, MAN1C1, MAP3K6, MATN1, MECR, MED18, MFAP2, MICOS10, MICOS10-NBL1, MRTO4, MTFR1L, MUL1, MYOM3, NBL1, NCMAP, NECAP2, NIPAL3, NKAIN1, NR0B2, NUDC, OPRD1, OTUD3, PADI1, PADI2,
PADI3, PADI4, PADI6, PAFAH2, PAQR7, PAX7, PDIK1L, PDPN, PHACTR4, PIGV, PINK1, PITHD1, PLA2G2A, PLA2G2C, PLA2G2D, PLA2G2E, PLA2G2F, PLA2G5, PLEKHM2, PNRC2, PPP1R8, PRDM2, PTAFR, PTPRU, PUM1,
RAB42, RAP1GAP, RCAN3, RCC1, RCC2, RHCE, RHD, RNF186, RPA2, RPL11, RPS6KA1, RSRP1, RUNX3, SDC3, SDHB, SELENON, SERINC2, SESN2, SFN, SH2D5, SH3BGRL3, SLC25A34, SLC30A2, SLC66A1, SLC9A1,
SMPDL3B, SNRNP40, SPATA21, SPEN, SRARP, SRRM1, SRSF10, SRSF4, STMN1, STPG1, STX12, SYF2, SYTL1, SZRD1, TAF12, TAS1R2, TCEA3, TENT5B, THEMIS2, TMCO4, TMEM200B, TMEM222, TMEM50A, TMEM51, TMEM82,
TRIM63, TRNAU1AP, TRNP1, UBR4, UBXN10, UBXN11, UQCRH, UQCRHL, USP48, VWA5B1, WASF2, WDTC1, WNT4, XKR8, YTHDF2, ZBTB17, ZBTB40, ZCCHC17, ZDHHC18, ZNF436, ZNF593, ZNF683
